Organism: Danio rerio
Source: Alliance of Genome Resources curated wild-type expression
Aspect: zebrafish anatomy

Genes expressed here (24):
- acana (aggrecan a): (Larval:Day 4, RNA in situ) PMID:15003632
- bmper (BMP binding endothelial regulator): (Larval:Day 4, RNA in situ) PMID:16439480
- col11a1b (collagen, type XI, alpha 1b): (Larval:Protruding-mouth, RNA in situ) PMID:20647059
- col11a2 (collagen, type XI, alpha 2): (Hatching:Long-pec, RNA in situ) PMID:19638309
- col2a1a (collagen, type II, alpha 1a): (Hatching:Long-pec, RNA in situ) PMID:24040141; (Hatching:Long-pec, RNA in situ) PMID:18927157; 3 more
- col5a1 (collagen type V alpha 1 chain): (Larval:Protruding-mouth, RNA in situ) PMID:20647059
- dcn (decorin): (Hatching:Long-pec, RNA in situ) PMID:19211552
- dlx2a (distal-less homeobox 2a): (Hatching:Long-pec, RNA in situ) PMID:24040141
- epyc (epiphycan): (Hatching:Long-pec, RNA in situ) PMID:16458084
- hdac4 (histone deacetylase 4): (Larval:Protruding-mouth, RNA in situ) PMID:22676467
- hspa12b (heat shock protein family A (Hsp70) member 12B): (Hatching:Long-pec, RNA in situ) PMID:16968741
- ids (iduronate 2-sulfatase): (Larval:Day 5, RNA in situ) PMID:19761845
- loxl3b (lysyl oxidase like 3b): (Hatching:Long-pec, RNA in situ) PMID:21244857
- matn1 (matrilin 1): (Larval:Protruding-mouth, immunohistochemistry) PMID:24293366
- runx2b (RUNX family transcription factor 2b): (Larval:Day 4, RNA in situ) PMID:17013873
- satb2 (SATB homeobox 2): (Hatching:Long-pec, RNA in situ) PMID:21089028
- slc5a12 (solute carrier family 5 member 12): (Larval:Day 5, RNA in situ) PMID:17255103
- slc5a8l (solute carrier family 5 member 8, like): (Larval:Day 5, RNA in situ) PMID:17255103
- sox10 (SRY-box transcription factor 10): (Hatching:Long-pec, RNA in situ) PMID:23059813; (Hatching:Long-pec, RNA in situ) PMID:24040141
- sox9a (SRY-box transcription factor 9a): (Larval:Protruding-mouth, RNA in situ) PMID:21203590; (Pharyngula:High-pec, RNA in situ) PMID:22016187; 1 more
- sox9b (SRY-box transcription factor 9b): (Hatching:Long-pec, RNA in situ) PMID:24040141
- ucmaa (upper zone of growth plate and cartilage matrix associated a): (Larval:Day 4, RNA in situ) PMID:21839171
- ucmab (upper zone of growth plate and cartilage matrix associated b): (Larval:Day 5, RNA in situ) PMID:21839171
- wwtr1 (WW domain containing transcription regulator 1): (Larval:Day 4, RNA in situ) PMID:26478012

Further genes annotated to more specific terms (10):
- atoh8 (atonal bHLH transcription factor 8)
- col11a1a (collagen, type XI, alpha 1a)
- ctsk (cathepsin K)
- emilin1b (elastin microfibril interfacer 1b)
- enpp2 (ectonucleotide pyrophosphatase/phosphodiesterase 2)
- nog3 (noggin 3)
- rspo2 (R-spondin 2)
- rspo3 (R-spondin 3)
- runx2a (RUNX family transcription factor 2a)
- tgds (TDP-glucose 4,6-dehydratase)

Structure: neurocranial trabecula
Identifier: ZFA:0001321
Synonyms: neurocranial trabeculae; trabecula; trabecular cartilage
Parent terms: is a chondrocranium cartilage; part of olfactory region; part of neurocranium
Child terms with annotated genes: trabecula cranii (16)
